Organism: Homo sapiens
Source: Harmonizome dataset GAD Gene-Disease Associations
Set type: disease
Association: gene-disease associations curated from genetic association studies
Measurement: genetic association by data aggregation from genome-wide association and other genetic association studies

Genes (7):
HLA-DQA1, HLA-DQB1, HLA-DRB1, IFNG, IL2, TG, TNF

Set: graves disease; hashimoto disease
disease cluster belonging to disease group immune (Genetic Association Database)
